# cone-rod dystrophy 21

Organism: Mus musculus
Source: Alliance of Genome Resources disease annotations
Evidence codes: IEA electronic annotation; TAS traceable author statement

A cone-rod dystrophy that has material basis in homozygous or compound heterozygous mutation in the DRAM2 gene on chromosome 1p13.

Associated genes (1):
- Dram2 (DNA-damage regulated autophagy modulator 2): implicated, TAS (Dram2<em1Jean>) PMID:37691820 | implicated via orthology, IEA based on DRAM2 (Hsa)

Identifier: DOID:0081447
Synonyms: CORD21; DRAM2-RELATED DISORDER
Parent terms: is a cone-rod dystrophy; is a autosomal recessive disease
